# TG(20:2n6/20:4(8Z,11Z,14Z,17Z)/22:5(7Z,10Z,13Z,16Z,19Z))

Organism: Homo sapiens
Source: Harmonizome dataset HMDB Metabolites of Enzymes
Set type: metabolite
Association: protein-metabolite associations by manual literature curation
Measurement: association by literature curation

Genes (34):
MOGAT3 APOA1 CPT1B CD36 PNLIPRP2 PNPLA3 PNPLA4 APOB LIPG LIPA CPT2 SLC27A1 APOC3 APOA4 CPT1A CETP LIPE PNLIP MTTP MOGAT1 PNLIPRP1 LPL PLB1 CES1 LIPF
DGAT1 CEL MGLL APOE APOA5 MOGAT2 LIPC P4HB DGAT2

Link: http://www.hmdb.ca/metabolites/HMDB53599
